Organism: Homo sapiens
Source: Gene Ontology annotations
Aspect: biological process
Evidence codes: IBA biological aspect of ancestor; IDA direct assay; IEA electronic annotation; IMP mutant phenotype; ISS sequence or structural similarity; NAS non-traceable author statement

Genes annotated directly (28):
- CCR7 (C-C motif chemokine receptor 7): involved in, IDA PMID:14592837
- FGF2 (fibroblast growth factor 2): involved in, IDA PMID:20011604
- TRPM2 (transient receptor potential cation channel subfamily M member 2): involved in, IMP PMID:27068538; ISS; IBA; IEA
- GP9 (glycoprotein IX platelet): involved in, NAS PMID:16293600; IDA PMID:1939645
- ITPR3 (inositol 1,4,5-trisphosphate receptor type 3): involved in, IDA PMID:32949214; IBA; IEA
- HTR2A (5-hydroxytryptamine receptor 2A): involved in, IDA PMID:15862800; IMP PMID:18703043; IBA; IEA
- GP1BA (glycoprotein Ib platelet subunit alpha): involved in, NAS PMID:16293600; IDA PMID:1939645
- GP5 (glycoprotein V platelet): involved in, NAS PMID:16293600; IDA PMID:1939645
- HTR2C (5-hydroxytryptamine receptor 2C): involved in, IMP PMID:18703043; IBA; IEA
- PKD2 (polycystin 2, transient receptor potential cation channel): involved in, IDA PMID:11854751; IMP PMID:19265036; IBA; IEA
- LCK (LCK proto-oncogene, Src family tyrosine kinase): involved in, ISS; IEA
- ITPR2 (inositol 1,4,5-trisphosphate receptor type 2): involved in, ISS (occurs in regular ventricular cardiac myocyte); ISS; IBA; IEA
- CACNA1S (calcium voltage-gated channel subunit alpha1 S): involved in, IMP PMID:28012042
- ITPR1 (inositol 1,4,5-trisphosphate receptor type 1): involved in, IDA PMID:10620513; ISS; IBA; IEA
- CCL21 (C-C motif chemokine ligand 21): involved in, IDA PMID:14592837
- CHERP (calcium homeostasis endoplasmic reticulum protein): involved in, IMP PMID:12656674
- TPCN2 (two pore segment channel 2): involved in, IEA
- DDIT3 (DNA damage inducible transcript 3): involved in, IEA
- RYR1 (ryanodine receptor 1): involved in, IDA PMID:10026226; IMP PMID:11741831; IMP PMID:16163667; ISS; 1 more
- CCL19 (C-C motif chemokine ligand 19): involved in, IDA PMID:14592837
- ERO1A (endoplasmic reticulum oxidoreductase 1 alpha): involved in, ISS; IEA
- PTPRC (protein tyrosine phosphatase receptor type C): involved in, ISS; IEA
- GP1BB (glycoprotein Ib platelet subunit beta): involved in, NAS PMID:16293600; IDA PMID:1939645
- FLNA (filamin A): involved in, NAS PMID:16293600
- IBTK (inhibitor of Bruton tyrosine kinase): acts upstream of or within, IDA PMID:11577348 | involved in, IBA
- PLCG2 (phospholipase C gamma 2): involved in, IDA PMID:11606584; IBA; IEA
- RYR2 (ryanodine receptor 2): involved in, IDA PMID:12443530; IDA PMID:17921453; ISS
- HTR2B (5-hydroxytryptamine receptor 2B): involved in, IDA PMID:15862800; IMP PMID:18566482; IMP PMID:18703043; IMP PMID:8882600; 1 more

Genes annotated directly: involved in, IBA (10):
- PLCB1 (phospholipase C beta 1)
- PLCB2 (phospholipase C beta 2)
- PLCB3 (phospholipase C beta 3)
- PLCB4 (phospholipase C beta 4)
- PLCE1 (phospholipase C epsilon 1)
- PLCG1 (phospholipase C gamma 1)
- PLCH1 (phospholipase C eta 1)
- PLCH2 (phospholipase C eta 2)
- PLCL1 (phospholipase C like 1 (inactive))
- PLCL2 (phospholipase C like 2)

Genes annotated directly: involved in, ISS (4):
DRD2 F2R RYR3 XCL1

Complexes and other annotated entities (2):
- Glycoprotein Ib-IX-V complex: involved in, IDA PMID:1939645
- Glycoprotein Ib-IX-V-Filamin-A complex: involved in, NAS PMID:16293600

Further genes annotated to more specific terms (11):
- TRDN (triadin)
- GHITM (growth hormone inducible transmembrane protein)
- CCL3 (C-C motif chemokine ligand 3)
- SLC8B1 (solute carrier family 8 member B1)
- TMEM65 (transmembrane protein 65)
- FASLG (Fas ligand)
- NOL3 (nucleolar protein 3)
- TMEM38A (transmembrane protein 38A)
- CCR5 (C-C motif chemokine receptor 5)
- TMEM38B (transmembrane protein 38B)
- LETM1 (leucine zipper and EF-hand containing transmembrane protein 1)

GO term: release of sequestered calcium ion into cytosol
The process in which calcium ions sequestered in the endoplasmic reticulum, Golgi apparatus or mitochondria are released into the cytosolic compartment.
Identifier: GO:0051209
Synonyms: cytosolic release of sequestered calcium ion (Ca2+); cytosolic release of stored calcium ion (Ca2+); release of stored calcium ion (Ca2+) into cytosol
Parent terms: is a calcium ion transmembrane import into cytosol
Child terms with annotated genes: calcium export from the mitochondrion (4); release of sequestered calcium ion into cytosol by endoplasmic reticulum (11)
